Organism: Homo sapiens
Source: Enrichr library CellMarker Augmented 2021
Set type: marker genes of a cell type
Resource: http://biocc.hrbmu.edu.cn/CellMarker/

Genes (101):
AOAH, IL16, HCLS1, CFLAR, SP100, GBP2, GIMAP8, SNX20, DOCK2, CD53, FGR, MS4A6A, CYTH4, NCKAP1L, CASP1, TRIM22, EVI2B, CSF1R, FCER1G, PIK3CG, GIMAP6, SLA, IFI16, UBA7, RNASE6,
NCF4, PHF11, HAVCR2, STAT5A, TNFRSF1B, CMAHP, CD74, SELPLG, PTPRC, HLA-E, XAF1, MPEG1, ARHGDIB, CD93, IL10RA, MS4A7, LAPTM5, CTSS, TAGAP, LILRB2, FGL2, LSP1, CD69, NLRC5, CD34,
CCR5, CD84, CIITA, CARD16, GIMAP7, PECAM1, FLI1, ITGAX, APOL3, GIMAP4, HLA-DRA, DOK2, FCGR3A, LCP2, ALOX5AP, ARHGAP25, GPR183, JAML, GIMAP5, TNFRSF14, WDFY4, CD44, CD48, GBP4, TLR1,
SAMSN1, GPR65, CLEC2B, PARVG, SAMD9L, GMFG, SRGN, LAIR1, BIN2, GAB3, CSF2RB, ITGB2, CYTIP, GIMAP1, HLA-DPB1, LGALS9, EVI2A, APBB1IP, CASP4, SASH3, HLA-DPA1, GIMAP2, RIPK3, C3AR1, PLEK,
TYROBP

Gene list: Mesenchymal Stem cell:Chorionic Villus
